Organism: Sus scrofa
Source: Gene Ontology annotations
Aspect: biological process
Evidence codes: IEA electronic annotation

Genes annotated directly (1):
- HNF4A (hepatocyte nuclear factor 4 alpha): involved in, IEA

GO term: positive regulation of ornithine catabolic process
Any process that activates or increases the frequency, rate or extent of ornithine catabolic process.
Identifier: GO:1903268
Synonyms: positive regulation of ornithine breakdown; positive regulation of ornithine catabolism; positive regulation of ornithine degradation; up regulation of ornithine breakdown; up regulation of ornithine catabolic process; up regulation of ornithine catabolism
Parent terms: is a positive regulation of catabolic process; is a positive regulation of amino acid metabolic process; is a positive regulation of small molecule metabolic process; is a regulation of ornithine catabolic process
Regulates: positively regulates L-ornithine catabolic process
